Organism: Homo sapiens
Source: Harmonizome dataset GeneRIF Biological Term Annotations
Set type: biological term
Association: gene-biological term associations from literature-supported statements describing functions of genes
Measurement: association by literature curation

Genes (98):
- ADORA2A (adenosine A2a receptor)
- ALPP (alkaline phosphatase, placental)
- APOE (apolipoprotein E)
- APP (amyloid beta precursor protein)
- ARHGEF2 (Rho/Rac guanine nucleotide exchange factor 2)
- ASIC3 (acid sensing ion channel subunit 3)
- BCL2L1 (BCL2 like 1)
- BDNF (brain derived neurotrophic factor)
- BID (BH3 interacting domain death agonist)
- BSG (basigin (Ok blood group))
- CACNA1A (calcium voltage-gated channel subunit alpha1 A)
- CACNA1H (calcium voltage-gated channel subunit alpha1 H)
- CALM2 (calmodulin 2)
- CAPN1 (calpain 1)
- CAPN2 (calpain 2)
- CCK (cholecystokinin)
- CD24 (CD24 molecule)
- CHRM2 (cholinergic receptor muscarinic 2)
- CHRNA7 (cholinergic receptor nicotinic alpha 7 subunit)
- CIBAR1 (CBY1 interacting BAR domain containing 1)
- COMT (catechol-O-methyltransferase)
- CTNNB1 (catenin beta 1)
- CTNND1 (catenin delta 1)
- CYP46A1 (cytochrome P450 family 46 subfamily A member 1)
- DCD (dermcidin)
- DIAPH1 (diaphanous related formin 1)
- DPP4 (dipeptidyl peptidase 4)
- EPCAM (epithelial cell adhesion molecule)
- EPO (erythropoietin)
- ESPN (espin)
- EZR (ezrin)
- GJA1 (gap junction protein alpha 1)
- GJA5 (gap junction protein alpha 5)
- GJB2 (gap junction protein beta 2)
- GJC1 (gap junction protein gamma 1)
- GLO1 (glyoxalase I)
- GLRX2 (glutaredoxin 2)
- GRIN1 (glutamate ionotropic receptor NMDA type subunit 1)
- H2AX (H2A.X variant histone)
- HCN4 (hyperpolarization activated cyclic nucleotide gated potassium channel 4)
- HMGA1 (high mobility group AT-hook 1)
- HPSE (heparanase)
- HTR1B (5-hydroxytryptamine receptor 1B)
- IGF1R (insulin like growth factor 1 receptor)
- ITGA2 (integrin subunit alpha 2)
- ITGA3 (integrin subunit alpha 3)
- ITGB1 (integrin subunit beta 1)
- KCNA1 (potassium voltage-gated channel subfamily A member 1)
- KCNH2 (potassium voltage-gated channel subfamily H member 2)
- KCNK2 (potassium two pore domain channel subfamily K member 2)
- KCNK3 (potassium two pore domain channel subfamily K member 3)
- KCNMA1 (potassium calcium-activated channel subfamily M alpha 1)
- KCNQ2 (potassium voltage-gated channel subfamily Q member 2)
- LHFPL5 (LHFPL tetraspan subfamily member 5)
- MAOA (monoamine oxidase A)
- MAOB (monoamine oxidase B)
- MCOLN3 (mucolipin TRP cation channel 3)
- MECP2 (methyl-CpG binding protein 2)
- MIR1-1 (microRNA 1-1)
- MIR148A (microRNA 148a)
- MIR222 (microRNA 222)
- MTA1 (metastasis associated 1)
- MTDH (metadherin)
- MTRR (5-methyltetrahydrofolate-homocysteine methyltransferase reductase)
- NFKB1 (nuclear factor kappa B subunit 1)
- NINL (ninein like)
- NOS1 (nitric oxide synthase 1)
- NOS3 (nitric oxide synthase 3)
- OTOF (otoferlin)
- PIK3CA (phosphatidylinositol-4,5-bisphosphate 3-kinase catalytic subunit alpha)
- POR (cytochrome p450 oxidoreductase)
- POU5F1 (POU class 5 homeobox 1)
- PTGS2 (prostaglandin-endoperoxide synthase 2)
- PTK2 (protein tyrosine kinase 2)
- PXN (paxillin)
- RAB27A (RAB27A, member RAS oncogene family)
- RHOA (ras homolog family member A)
- S100B (S100 calcium binding protein B)
- SCN10A (sodium voltage-gated channel alpha subunit 10)
- SCN5A (sodium voltage-gated channel alpha subunit 5)
- SCN9A (sodium voltage-gated channel alpha subunit 9)
- SCRG1 (stimulator of chondrogenesis 1)
- SERPINA5 (serpin family A member 5)
- SLC22A12 (solute carrier family 22 member 12)
- SLC6A3 (solute carrier family 6 member 3)
- SLC6A4 (solute carrier family 6 member 4)
- SOD1 (superoxide dismutase 1)
- SOX2 (SRY-box transcription factor 2)
- SOX9 (SRY-box transcription factor 9)
- TGFBI (transforming growth factor beta induced)
- TLR2 (toll like receptor 2)
- TNFSF10 (TNF superfamily member 10)
- TPM3 (tropomyosin 3)
- TSC22D1 (TSC22 domain family member 1)
- TTYH2 (tweety family member 2)
- TWIST1 (twist family bHLH transcription factor 1)
- USP22 (ubiquitin specific peptidase 22)
- YBX1 (Y-box binding protein 1)

Set: potentials
